# MP_DECREASED_BONE_MINERAL_DENSITY_OF_VERTEBRAE

Organism: Mus musculus
Source: MSigDB 2026.2.Mm, Mammalian Phenotype Ontology

reduction in the quantitative measurement value of mineral content of bone in any of the bony segments of the spinal column

Members (13):
Fgf2, Flnb, Chsy1, Aspa, Twsg1, Fgfr3, Phex, Dnm3os, Ppib, Tshr, Zmpste24, Il11, Zbtb40

Exact source: MP:0021186
